# Hereditary renal agenesis

Organism: Homo sapiens
Source: Comparative Toxicogenomics Database

Marker or mechanism genes (4):
- CFTR (CF transmembrane conductance regulator): PMID 11119745
- FREM1 (FRAS1 related extracellular matrix 1): PMID 23221805
- ITGA8 (integrin subunit alpha 8): OMIM 191830
- RET (ret proto-oncogene): PMID 18252215

Identifier: MESH:C536482
